# 1-4 finger cutaneous syndactyly

Organism: Homo sapiens
Source: Human Phenotype Ontology gene annotations

A soft tissue continuity in the anteroposterior axis between the thumb to the ring finger that extends distally to at least the level of the proximal interphalangeal joints.

Genes with this phenotype in their diseases (1):
- CDH3 (cadherin 3): EEM syndrome (OMIM:225280, 1/5)

Identifier: HP:0010707
Synonyms: Webbed 1st-4th finger
Parent terms: is a Cutaneous finger syndactyly
